# temozolomide

Organism: Homo sapiens
Source: Harmonizome dataset GeneRIF Biological Term Annotations
Set type: biological term
Association: gene-biological term associations from literature-supported statements describing functions of genes
Measurement: association by literature curation

Genes (43):
- TRADD (TNFRSF1A associated via death domain)
- MKI67 (marker of proliferation Ki-67)
- IL24 (interleukin 24)
- MGMT (O-6-methylguanine-DNA methyltransferase)
- MIR145 (microRNA 145)
- IDH1 (isocitrate dehydrogenase (NADP(+)) 1)
- MIRLET7D (microRNA let-7d)
- HSPB1 (heat shock protein family B (small) member 1)
- AKT1 (AKT serine/threonine kinase 1)
- HSPA1A (heat shock protein family A (Hsp70) member 1A)
- MSH6 (mutS homolog 6)
- PTEN (phosphatase and tensin homolog)
- NTN4 (netrin 4)
- MTOR (mechanistic target of rapamycin kinase)
- IGF2BP1 (insulin like growth factor 2 mRNA binding protein 1)
- NBN (nibrin)
- ALKBH2 (alkB homolog 2, alpha-ketoglutarate dependent dioxygenase)
- ANXA5 (annexin A5)
- PROM1 (prominin 1)
- IFNB1 (interferon beta 1)
- P4HB (prolyl 4-hydroxylase subunit beta)
- EFEMP1 (EGF-like fibulin extracellular matrix protein 1)
- BRCA1 (BRCA1 DNA repair associated)
- GRM3 (glutamate metabotropic receptor 3)
- MIR181B1 (microRNA 181b-1)
- SDHB (succinate dehydrogenase complex iron sulfur subunit B)
- CHI3L1 (chitinase 3 like 1)
- CD74 (CD74 molecule)
- MYC (MYC proto-oncogene, bHLH transcription factor)
- HSP90AA1 (heat shock protein 90 alpha family class A member 1)
- TP53 (tumor protein p53)
- ALDH1A1 (aldehyde dehydrogenase 1 family member A1)
- SRC (SRC proto-oncogene, non-receptor tyrosine kinase)
- MIR21 (microRNA 21)
- ABCB1 (ATP binding cassette subfamily B member 1)
- MAPK8 (mitogen-activated protein kinase 8)
- MAGEC1 (MAGE family member C1)
- MIR137 (microRNA 137)
- TP73 (tumor protein p73)
- NFKB1 (nuclear factor kappa B subunit 1)
- MIR153-1 (microRNA 153-1)
- IDH2 (isocitrate dehydrogenase (NADP(+)) 2)
- YBX1 (Y-box binding protein 1)
